Organism: Homo sapiens
Source: miEAA, miRTarBase mature

microRNAs (85):
- hsa-let-7b-5p
- hsa-miR-1207-5p
- hsa-miR-1250-3p
- hsa-miR-1255b-2-3p
- hsa-miR-1269a
- hsa-miR-1269b
- hsa-miR-1282
- hsa-miR-1288-3p
- hsa-miR-1343-3p
- hsa-miR-142-3p
- hsa-miR-182-3p
- hsa-miR-193b-3p
- hsa-miR-211-3p
- hsa-miR-218-5p
- hsa-miR-219a-2-3p
- hsa-miR-222-3p
- hsa-miR-24-3p
- hsa-miR-3074-5p
- hsa-miR-3125
- hsa-miR-324-3p
- hsa-miR-335-5p
- hsa-miR-339-5p
- hsa-miR-361-3p
- hsa-miR-3690
- hsa-miR-378a-3p
- hsa-miR-378b
- hsa-miR-378c
- hsa-miR-378d
- hsa-miR-378e
- hsa-miR-378f
- hsa-miR-378h
- hsa-miR-378i
- hsa-miR-3916
- hsa-miR-422a
- hsa-miR-4251
- hsa-miR-4254
- hsa-miR-4261
- hsa-miR-4433b-5p
- hsa-miR-4436b-3p
- hsa-miR-4496
- hsa-miR-4515
- hsa-miR-4632-5p
- hsa-miR-4636
- hsa-miR-4646-3p
- hsa-miR-4740-5p
- hsa-miR-4763-3p
- hsa-miR-4777-5p
- hsa-miR-491-3p
- hsa-miR-494-3p
- hsa-miR-5002-5p
- hsa-miR-5010-3p
- hsa-miR-518d-5p
- hsa-miR-518e-5p
- hsa-miR-518f-5p
- hsa-miR-519a-5p
- hsa-miR-519b-5p
- hsa-miR-519c-5p
- hsa-miR-520c-5p
- hsa-miR-520g-5p
- hsa-miR-522-5p
- hsa-miR-523-5p
- hsa-miR-526a-5p
- hsa-miR-541-3p
- hsa-miR-5707
- hsa-miR-580-3p
- hsa-miR-592
- hsa-miR-597-5p
- hsa-miR-654-5p
- hsa-miR-6721-5p
- hsa-miR-6735-5p
- hsa-miR-6758-5p
- hsa-miR-6769a-5p
- hsa-miR-6769b-5p
- hsa-miR-6783-3p
- hsa-miR-6823-5p
- hsa-miR-6856-5p
- hsa-miR-6857-3p
- hsa-miR-6859-5p
- hsa-miR-6879-5p
- hsa-miR-7151-3p
- hsa-miR-7152-5p
- hsa-miR-7843-5p
- hsa-miR-7845-5p
- hsa-miR-92a-2-5p
- hsa-miR-92a-3p

microRNA set: ACACA
